GO term: CAAX-protein geranylgeranyltransferase activity
Species: Drosophila melanogaster
Database: Gene Ontology annotations
Description: Catalysis of the reaction: geranylgeranyl diphosphate + protein-cysteine = S-geranylgeranyl-protein + diphosphate. This reaction is the formation of a thioether linkage between the C-1 atom of the geranylgeranyl group and a cysteine residue fourth from the C-terminus of the protein. The protein substrates have the C-terminal sequence CA1A2X, where the terminal residue, X, is preferably leucine and A2 should not be aromatic. Known substrates include most g-subunits of heterotrimeric G proteins and Ras-related GTPases such as members of the Ras and Rac/Rho families.
Identifier: GO:0004662
Synonyms: geranylgeranyl-diphosphate:protein-cysteine geranyltransferase activity; geranylgeranyltransferase type I activity; GGTase-I activity; GGTaseI activity
Parent terms: is a protein geranylgeranyltransferase activity
Aspect: molecular function
Evidence codes: IBA biological aspect of ancestor; IEA electronic annotation

Genes annotated directly (2):
- betaggt-I (beta subunit of type I geranylgeranyl transferase): contributes to, IBA | enables, IEA
- Fnta (Farnesyl transferase alpha subunit): contributes to, IBA | enables, IEA
